Curated Gene Ontology annotations of one organism
Evidence codes: IDA direct assay; TAS traceable author statement

periplasmic space (cellular component, GO:0042597)
- hepB (Heparin and heparin-sulfate lyase): located in, TAS PMID:8702264
- hepC (Heparin-sulfate lyase): located in, TAS PMID:8702264

heparan sulfate proteoglycan catabolic process (biological process, GO:0030200)
- hepC: involved in, IDA PMID:8702264

heparin proteoglycan catabolic process (biological process, GO:0030211)
- hepB: involved in, IDA PMID:8702264

heparin binding (molecular function, GO:0008201)
- hepB: enables, IDA PMID:8702264

heparin lyase activity (molecular function, GO:0047488)
- hepB: enables, IDA PMID:8702264

heparin-sulfate lyase activity (molecular function, GO:0015021)
- hepC: enables, IDA PMID:8702264

Organism: Pedobacter heparinus DSM 2366
